# lung vasculature development (GO:0060426)

Organism: Mus musculus
Source: miEAA, GO Annotations indirect mature

microRNAs (43):
mmu-miR-344e-3p, mmu-miR-499-5p, mmu-miR-539-3p, mmu-miR-29b-3p, mmu-miR-206-3p, mmu-miR-146a-5p, mmu-miR-344d-3p, mmu-miR-301b-3p, mmu-miR-3065-5p, mmu-miR-466b-3p, mmu-miR-18a-5p, mmu-miR-340-5p, mmu-miR-150-5p, mmu-miR-466i-3p, mmu-miR-223-3p, mmu-miR-381-3p, mmu-miR-126a-3p, mmu-miR-133a-3p, mmu-miR-20b-5p, mmu-miR-5101, mmu-miR-3090-5p, mmu-miR-17-5p, mmu-miR-15a-5p, mmu-miR-466c-3p, mmu-miR-93-5p,
mmu-miR-106a-5p, mmu-miR-20a-5p, mmu-miR-346-3p, mmu-miR-369-3p, mmu-miR-1a-3p, mmu-miR-329-3p, mmu-miR-106b-5p, mmu-miR-466f-3p, mmu-miR-29a-3p, mmu-miR-374b-5p, mmu-miR-16-5p, mmu-miR-466p-3p, mmu-miR-362-3p, mmu-miR-362-5p, mmu-miR-494-3p, mmu-miR-410-3p, mmu-miR-17-3p, mmu-miR-181b-5p
